toxoplasmosis
Mus musculus, Alliance of Genome Resources disease annotations

A coccidiosis that has material basis in protozoan Toxoplasma gondii. The parasite effects most genera of warm-blooded animals, including humans, but the primary host is the felid (cat) family. Animals are infected by eating infected meat, by ingestion of feces of a cat that has itself recently been infected, or transmission_by mother to fetus. The symptoms include bilateral, nontender cervical or axillary lymphadenopathy, fever, malaise, myalgia, hepatosplenomegaly, anemia and leukopenia.

Identifier: DOID:9965
Synonyms: disseminated toxoplasmosis; Toxoplasma gondii infection; Toxoplasma gondii infections; toxoplasmoses
Parent terms: is a coccidiosis
Child terms with annotated genes: congenital toxoplasmosis (1)
Evidence codes: IEA electronic annotation

Associated genes (7):
- Nfkbia (nuclear factor of kappa light polypeptide gene enhancer in B cells inhibitor, alpha): implicated via orthology, IEA based on NFKBIA (Hsa)
- Ccl5 (C-C motif chemokine ligand 5): marker via orthology, IEA based on Ccl5 (Rno)
- Kir3dl1 (killer cell immunoglobulin-like receptor, three domains, long cytoplasmic tail, 1): implicated via orthology, IEA based on KIR3DS1 (Hsa)
- Kir3dl2 (killer cell immunoglobulin-like receptor, three domains, long cytoplasmic tail, 2): implicated via orthology, IEA based on KIR3DS1 (Hsa)
- Nod2 (nucleotide-binding oligomerization domain containing 2): implicated via orthology, IEA based on NOD2 (Hsa)
- Il17a (interleukin 17A): marker via orthology, IEA based on IL17A (Hsa)
- Bax (BCL2-associated X protein): marker via orthology, IEA based on Bax (Rno)

Further genes annotated to more specific terms (1):
H2-Aa
